PMC5677954-41536 2017 9 MOESM2 ESM.csv--CDK9 CDK9
Homo sapiens, Enrichr library Rummagene kinases

Study: PMC5677954
Set type: gene sets mined from supplementary tables of open-access papers
Resource: https://rummagene.com/

Genes (52):
FOXA2, MDK, GAB4, HAS2, ENPP1, CITED1, LILRB5, LILRA4, IL11, GDF2, LILRB1, LILRB2, JAG1, ID3, HDAC3, LAMC1, ELF4, MEF2C, GDNF, LILRA6, HDAC1, DYNLL1, LILRA2, CTNNBIP1, LILRA3,
CMKLR1, LGALS9, FZR1, IL3, LOXL2, FSTL3, LGALS9C, MITF, GLI1, MMP1, MGP, IFNB1, GATA2, IL7, INPP4B, LGALS9B, FZD9, HEY1, HSPG2, INSIG1, EPHB4, HSD11B1, GAB2, CEBPD, FHL2,
HMGA2, LILRA1
